# Abnormal kinetic perimetry test

Organism: Homo sapiens
Source: Human Phenotype Ontology gene annotations

Genes with this phenotype in their diseases (11):
- SMARCB1 (SWI/SNF related BAF chromatin remodeling complex subunit B1): Meningioma (ORPHA:2495, occasional)
- AKT1 (AKT serine/threonine kinase 1): Meningioma (ORPHA:2495, occasional)
- NF2 (NF2, moesin-ezrin-radixin like (MERLIN) tumor suppressor): Meningioma (ORPHA:2495, occasional)
- SMARCE1 (SWI/SNF related BAF chromatin remodeling complex subunit E1): Meningioma (ORPHA:2495, occasional)
- SUFU (SUFU negative regulator of hedgehog signaling): Meningioma (ORPHA:2495, occasional)
- PDGFB (platelet derived growth factor subunit B): Meningioma (ORPHA:2495, occasional)
- SMO (smoothened, frizzled class receptor): Meningioma (ORPHA:2495, occasional)
- BAP1 (BRCA1 associated deubiquitinase 1): Meningioma (ORPHA:2495, occasional)
- TERT (telomerase reverse transcriptase): Meningioma (ORPHA:2495, occasional)
- TRAF7 (TNF receptor associated factor 7): Meningioma (ORPHA:2495, occasional)
- PIK3CA (phosphatidylinositol-4,5-bisphosphate 3-kinase catalytic subunit alpha): Meningioma (ORPHA:2495, occasional)

Identifier: HP:0030591
Parent terms: is a Abnormal visual field test
